Organism: Caenorhabditis elegans
Source: Gene Ontology annotations
Aspect: cellular component
Evidence codes: IBA biological aspect of ancestor; IDA direct assay; IEA electronic annotation; NAS non-traceable author statement

Genes annotated directly (3):
- czw-1 (Centromere/kinetochore protein zw10 homolog): part of, IDA PMID:18765790; NAS PMID:24231804; IBA
- rod-1 (Kinetochore-associated protein rod-1): part of, IDA PMID:18765790; NAS PMID:24231804; IBA
- zwl-1 (Protein zwilch homolog): part of, IDA PMID:18765790; NAS PMID:24231804; IEA; IBA

GO term: RZZ complex
A kinetochore component required for both meiotic and mitotic spindle assembly checkpoints.
Identifier: GO:1990423
Synonyms: Rod-Zwilch-Zw10 complex
Parent terms: is a protein-containing complex; part of kinetochore
